Lysyl-bradykinin
Homo sapiens, DSigDB

Evidence: text mining of abstracts

Genes named with it (2):
- HK1 (hexokinase 1): PMID 20680543, 20225398, 22136090, 22136090, 22136090, 23494059
- KNG1 (kininogen 1): PMID 20345876, 23846981, 21871009, 21728987, 22522052, 24624903
